Set: up Rapamycin vs Ctrl Exp1 MEFs (Mouse) [21659605]
Species: Mus musculus
Database: Enrichr library SILAC Phosphoproteomics
Study: PMID:21659605
Set type: proteins whose phosphorylation changes after a perturbation
Resource: http://amp.pharm.mssm.edu/lib/keacommandline.jsp

Genes (836):
1110004F10Rik, 2310022B05Rik, 5730455P16Rik, 9330121J05Rik, Aak1, Aarsd1, Aatf, Abcc1, Abcf1, Abl2, Ablim1, Abraxas2, Acbd5, Acin1, Add3, Aebp2, Afap1, Afdn, Ago2, Ahctf1, Ahnak, AI597479, Ajuba, Akap12, Akap8,
Akt1, Akt1s1, Aktip, Alkbh1, Als2, Ampd2, Ankk1, Ankrd17, Anln, Ap2a1, Ap3d1, Apc, Api5, Aplf, Arfgap1, Arfgap2, Arfgap3, Arfgef2, Arhgap12, Arhgap18, Arhgap21, Arhgap28, Arhgap31, Arhgap5, Arhgdib,
Arhgef17, Arhgef2, Arhgef5, Arhgef6, Arid1a, Armc10, Aspscr1, Ate1, Atf2, Atf7ip, Atg2b, Atrx, Atxn2, Atxn2l, Aven, AW554918, Bacc1, Bag3, Bag6, Baz1a, Baz1b, BC003940, BC005624, BC016423, BC018507,
BC030046, BC033915, Bclaf1, Bclaf3, Bin1, Birc6, Bltp3a, Bmp2k, Bnip2, Bod1l, Bop1, Borcs6, Brd3, Brwd1, Bysl, Bzw2, Caap1, Cactin, Cad, Cald1, Camk2d, Camk2g, Camsap2, Carhsp1, Casc3,
Cask, Casp3, Cast, Cavin1, Cavin2, Cavin3, Cbx4, Cbx5, Cby1, Ccar2, Ccdc43, Ccdc6, Ccdc86, Ccdc88a, Ccnl1, Cd2ap, Cd34, Cdc23, Cdc42bpa, Cdc42ep1, Cdc42ep2, Cdc42ep4, Cdh3, Cdk11b, Cdk13,
Cdk16, Cdk17, Cdr2l, Cdyl, Cebpz, Cep170, Cep350, Cep55, Cert1, Cfap97, Cfl1, Cgn, Cgnl1, Champ1, Chd2, Chd4, Chd8, Chd9, Chordc1, Cic, Cirsr, Clasp1, Cldn12, Clip1, Clns1a,
Cmtr1, Cnnm3, Cnot12, Cnot4, Cobll1, Cr1l, Crkl, Cstf3, Ctnna1, Ctnnd1, Ctps1, Ctps2, Cttn, Cul4b, Cux1, Dact3, Dbn1, Dbnl, Dcaf5, Dcaf8, Dclre1c, Dcp1a, Ddit3, Ddx24, Ddx27,
Ddx41, Ddx51, Ddx54, Ddx55, Dek, Dennd2a, Dennd4c, Des, Dgcr8, Diaph2, Dido1, Dis3, Dkc1, Dlgap4, Dnajc21, Dnm2, Dnmt1, Dock7, Dpf2, Dpysl2, Dtl, Dync1li1, Dync1li2, Eapp, Ebag9,
Edc4, Eed, Eef1b2, Eef1d, Ehbp1, Ehbp1l1, Ehd2, Eif2s2, Eif3b, Eif3c, Eif3g, Eif4b, Eif4ebp1, Eif4ebp2, Eif4g1, Eif5, Eif5b, Emg1, Ep400, Epb41l1, Epb41l2, Ephb2, Epn2, Eps15, Eps15l1,
Eps8, Erbin, Ercc6l, Esf1, Espl1, Esyt2, Etv6, Evl, Exoc1, Ezh2, F11r, Fam110b, Fam117b, Fam234b, Fan1, Farp1, Fbxo38, Fcho2, Fermt2, Fip1l1, Fkbp15, Flnc, Fmnl3, Fmr1, Fn1,
Fnbp1l, Fnbp4, Fosl2, Foxk1, Foxk2, Frmd4b, Ftsj3, Fxr1, Fxr2, Fyttd1, Fzr1, G3bp1, Gab1, Gas2l1, Gatad2a, Gatad2b, Gbf1, Gen1, Gigyf2, Git1, Git2, Gli3, Gm11223, Gm5884, Gm9174,
Gm9385, Gnl3, Golga5, Golgb1, Gpn1, Gramd2b, Grb10, Gripap1, Grk6, Gtf2f1, Gtf2i, Gtpbp1, H1f2, Haus6, Hdac1, Hdac2, Hdgf, Hdgfl2, Hipk1, Hirip3, Hjurp, Hmga1, Hmga2, Hmgn1, Hnrnpc,
Hnrnpd, Hnrnpk, Hnrnpu, Hnrnpul2, Hspa12b, Hspb1, Htatsf1, Htt, Huwe1, Igf2bp2, Ighmbp2, Il6st, Ilf3, Incenp, Rif1, Ints10, Ipo5, Iqsec1, Irag1, Irf2bp2, Irf2bpl, Irs2, Iscu, Itpr1, Itpr3,
Itprid2, Itsn2, Iws1, Jade3, Jcad, Jpt1, Jund, Kansl1, Kansl2, Kars1, Kat7, Kdm2a, Kdm3b, Kdm5a, Kif13a, Kif1b, Kif20b, Kif23, Kif7, Klc1, Klf3, Klhdc4, Kri1, Lactb2, Larp1,
Larp7, Larp7-ps, Lcmt1, Lemd3, Leo1, Lig1, Limch1, Limd1, Lin37, Lin9, Tgs1, Lins1, Llgl1, Lmna, Lmnb1, Lmo7, LOC100044842, LOC100046298, LOC100048863, Lrch3, Lrrc47, Lrrc59, Lrrfip1, Lrrfip2, Lsm14a, Lsp1,
Lsr, Luzp1, Macf1, Mak16, Map1a, Map1b, Map1s, Map2, Map2k2, Map3k11, Map3k3, Map3k4, Map3k7, Map4, Map4k4, Map7d1, Mapk1, Mapre3, Marcks, Marcksl1, Mark2, Mast2, Matr3, Mb21d2, Pcm1,
Mbd3, Mcm10, Mcm2, Mcm3, Mcm6, Mdc1, Mdn1, Meaf6, Met, Mettl16, Mfap1b, Mia3, Micall1, Mideas, Mier1, Misp3, Mkrn2, Mlf2, Mov10, Mpdz, Mphosph10, Mre11a, Mrgbp, Mrtfa, Mrtfb,
Msh6, Msl3, Msrb3, Mtus1, Mybbp1a, Mycbp2, Myh10, Myh9, Myl12a, Myo18a, Myrf, N4bp1, Naa38, Nab2, Naca, Nap1l1, Nap1l4, Nav1, Ncapd2, Ncapg, Nck1, Nck2, Ncoa3, Ncor1, Ncor2,
Ndrg1, Ndrg2, Necap2, Nedd4, Nedd4l, Nek1, Nelfb, Nemf, Nes, Nexn, Nf1, Nfib, Nfic, Nfil3, Nfix, Nfkb2, Nherf1, Nhsl3, Niban1, Niban2, Nipbl, Nisch, Nmd3, Noc2l, Myc,
Nol7, Nol8, Nolc1, Nop56, Nop58, Npm1, Npm3, Nr2f6, Sf1, Nrbp1, Nsd2, Nt5c2, Nucks1, Nucleolin, Nufip2, Nup133, Nup153, Nup160, Nup98, Obi1, Oga, Ogfr, Osbp, Osbpl11, Osbpl3,
Osbpl8, Otud4, Otud5, Otud7b, Pabir1, Pacsin2, Pacsin3, Pak2, Pak4, Palld, Pard3, Parn, Paxbp1, Pbrm1, Pcbp1, Pcnt, Pdap1, Pdcd5, Pdha1, Pdia6, Pdlim4, Pdlim5, Pdlim7, Pds5b, Pea15a,
Peak1, Pfkl, Pgrmc1, Pgrmc2, Phactr4, Phc3, Phf10, Phf14, Phf3, Phldb1, Phldb2, Pimreg, Pinx1, Pja1, Pkn1, Pkn2, Plcd1, Plcl1, Plec, Plekhg3, Plekhg5, Plekhh2, Plvap, Plxdc2, Pnn,
Pogz, Polr2a, Pou2f1, Ppan, Ppfibp1, Ppig, Ppil4, Ppl, Ppp1r12a, Ppp1r12c, Ppp1r13l, Ppp1r2, Ppp2r5d, Prkaa1, Prkaca, Prkar2a, Prkci, Prkd1, Pkd2, Prkg1, Prpf3, Prpf38a, Prpf40a, Prpf6, Prr12,
Prrc2a, Prrc2b, Prrc2c, Psip1, Psmd4, Ptges3, Ptk2, Ptpn12, Ptpn14, Ptpn21, Pum1, Pwp1, Pwp2, Pxn, Tns1, Qser1, R3hdm2, Rab11fip1, Rab11fip5, Rabep1, Rabl6, Racgap1, Ranbp1, Ranbp10, Ranbp2,
Ranbp3, Rangap1, Rb1cc1, Rbbp6, Rbm15, Rbm28, Rbm33, Rbm7, Rbms2, Rbmx, Rbmx2, Pan2, Relch, Rere, Resf1, Retreg2, Retreg3, Ric8a, Rin1, Riok1, Ripk2, Ripor1, Rnf220, Rnf34, Rpl31-ps8,
Rplp0, Rplp1, Rplp2, Rprd1b, Rps3, Rps6ka4, Rps6kb1, Rragc, Rrm2, Rrn3, Rrp8, Rrp9, Rsl1d1, Rtn4, Sack1h, Samd4, Samhd1, Sap30, Sbno1, Scaf1, Scaf11, Scarf2, Scel, Scrib, Sec16a,
Sec31a, Senp3, Septin2, Septin4, Septin9, Serbp1, Setd1a, Setd2, Setd6, Sf3b1, Sf3b2, Sfr1, Sfswap, Sh3bp5l, Sh3kbp1, Sh3rf1, Shroom2, Shroom3, Sik2, Sin3a, Sipa1l1, Slc12a6, Slc16a1, Rfc1, Slc1a4,
Slc35h1, Slc45a4, Slc4a10, Slc4a1ap, Slc7a6os, Slk, Sltm, Slx4, Smarca4, Smarca5, Smarcad1, Smarcc1, Smg6, Smn1, Smtnl2, Sntb2, Snx17, Snx3, Son, Sorbs1, Spag9, Spats2, Specc1, Specc1l, Spout1,
Sptbn1, Srcap, Add1, Srgap3, Srp72, Srpk1, Srpk2, Srpra, Srrm1, Srrm2, Srsf2, Srsf6, Srsf7, Ssr1, Ssrp1, Stard13, Stard3nl, Stk10, Stk4, Strn, Strn3, Strn4, Stub1, Stxbp5, Sugp1,
Sun2, Supt6, Svil, Syap1, Syde1, Syne2, Synpo, Tacc2, Tango6, Tbc1d1, Tbc1d10b, Tbc1d12, Tbc1d25, Tbc1d2b, Tbc1d4, Tcf20, Tcof1, Tex2, Tfap4, Tfeb, Tfip11, Tgfb1i1, Thoc2, Thoc5, Thrap3,
Tinf2, Tjp1, Tjp2, Tln1, Tmem230, Tmf1, Tmpo, Tmx1, Tns2, Tns3, Toe1, Top2a, Top2b, Tpd52l2, Tpm1, Tpr, Tra2a, Tram1, Trappc12, Trim28, Trim56, Trio, Trip12, Trp53bp1, Trp53bp2,
Tsc1, Tsc22d4, Ttc28, Tuba1a, Tuba1b, Twf1, Uaca, Uba1, Ubap2l, Ube2o, Ubxn7, Uimc1, Unc119, Uso1, Usp10, Usp15, Usp20, Usp34, Usp36, Usp9x, Utp14b, Utp18, Vcl, Vill, Vim,
Vps35, Wapl, Washc2, Wdr3, Wdr44, Wdr70, Wnk1, Wrnip1, Wwc2, Wwtr1, Xrcc1, Xrcc6, Ybx3, Yeats2, Zbtb21, Zc3h13, Zc3h18, Zc3h4, Zc3hav1, Zc3hc1, Zdhhc8, Zfand5, Zfc3h1, Zfp185, Zfp318,
Zfp687, Zfp830, Zfx, Zmym2, Zmym3, Zmynd8, Znhit3, Zranb2, Zwint, Zyx
